Reclinomonas americana: curated Gene Ontology annotations
Source: UniProt-GOA
Evidence codes: ISS sequence or structural similarity

mitochondrial translation (biological process, GO:0032543)
- TUFA (Elongation factor Tu, mitochondrial): involved in, ISS

GTPase activity (molecular function, GO:0003924)
- TUFA: enables, ISS

translation elongation factor activity (molecular function, GO:0003746)
- TUFA: enables, ISS

mitochondrion (cellular component, GO:0005739)
- TUFA: located in, ISS
